double-strand break repair
Xenopus tropicalis, Gene Ontology annotations

The repair of double-strand breaks in DNA via homologous and nonhomologous mechanisms to reform a continuous DNA helix.

Identifier: GO:0006302
Parent terms: is a DNA repair
Child terms with annotated genes: double-strand break repair via homologous recombination (76); DNA double-strand break processing (7); double-strand break repair via nonhomologous end joining (21); double-strand break repair via single-strand annealing (5); mitochondrial double-strand break repair (1); double-strand break repair involved in meiotic recombination (4)
Aspect: biological process
Evidence codes: IBA biological aspect of ancestor; IEA electronic annotation; ISS sequence or structural similarity

Genes annotated directly (4):
- babam2 (BRISC and BRCA1 A complex member 2): acts upstream of or within, ISS | involved in, IBA
- brcc3 (BRCA1/BRCA2-containing complex subunit 3): acts upstream of or within, ISS | involved in, IBA
- rnf168 (ring finger protein 168, E3 ubiquitin protein ligase): acts upstream of or within, IEA; ISS | involved in, IBA
- uimc1 (ubiquitin interaction motif containing 1): acts upstream of or within, IEA; ISS

Genes annotated directly: acts upstream of or within, IEA | involved in, IBA (5):
aplf parp3 prkdc rad50 rnf8

Genes annotated directly: acts upstream of or within, ISS (6):
abraxas1 babam1 ddx1 mad2l2 trip13 vcp

Genes annotated directly: acts upstream of or within, IEA (11):
ercc1 mus81 smc5 xrcc4 xrcc5 rdm1 smchd1 nbn mre11 nhej1 hells

Genes annotated directly: involved in, IBA (14):
- actr8 (ARP8 actin related protein 8 homolog)
- cdca5 (cell division cycle associated 5)
- csnk2a1 (casein kinase 2, alpha 1 polypeptide)
- eme1 (essential meiotic structure-specific endonuclease 1)
- eme2 (essential meiotic structure-specific endonuclease subunit 2)
- lig3 (ligase III, DNA, ATP-dependent)
- mpnd (MPN domain containing)
- mta1 (metastasis associated 1)
- mysm1 (Myb like, SWIRM and MPN domains 1)
- parp1 (poly(ADP-ribose) polymerase 1)
- parp2 (poly(ADP-ribose) polymerase 2)
- poln (polymerase (DNA directed) nu)
- rec8 (REC8 meiotic recombination protein)
- rnf169 (ring finger protein 169)

Further genes annotated to more specific terms (95):
ankle1, ap5s1, atm, blm, brca1, brca2, brip1, brme1, cdc45, dclre1a, dclre1c, dmc1, dntt, ercc4, fancb, fancd2, fancm, fbh1, fignl1, gins2, gins4, helq, hmces, hus1, kat5,
leprotl1, lig4, LOC100495796, LOC100497907, LOC101732237, LOC101735078, mbtd1, mcm2, mcm4, mcm5, mcm6, mcm6.2, mcm7, mcm8, mcm9, mcmdc2, mms22l, nabp2, nipbl, nsmce1, nsmce2, nucks1, palb2, paxx, pnkp,
polb, poll, polm, polq, ppp4c, proser1, rad21, rad51, rad51ap1, rad51c, rad51d, rad52, rad54b, rad54l, rbbp8, recql, recql4, recql5, rev3l, rmi1, rnf138, rpa2, rpa3, sem1, sfr1,
six6os1, slx1a, smarcad1, smc6, smc6.2, spidr, spo11, swi5, swsap1, tonsl, tp53bp1, wdr48, wrn, xrcc1, xrcc2, xrcc3, xrcc6, zfyve26, zmcm3, zswim7
